Gene list: Hs-445
Species: Homo sapiens
Database: Harmonizome dataset Sanger Dependency Map Cancer Cell Line Proteomics
Description: cell line derived from Non-Cancerous Tumour (Cell Model Passports, SIDM00668)
Link: https://cellmodelpassports.sanger.ac.uk/passports/SIDM00668
Set type: cell line
Association: gene-cell line associations by differential expression of genes across cell lines
Measurement: protein expression by mass spectrometry

Higher abundance (100):
- PSMB10 (proteasome 20S subunit beta 10)
- PSME2 (proteasome activator subunit 2)
- PLS1 (plastin 1)
- MCCC1 (methylcrotonyl-CoA carboxylase subunit 1)
- STK4 (serine/threonine kinase 4)
- TNFRSF13C (TNF receptor superfamily member 13C)
- M6PR (mannose-6-phosphate receptor, cation dependent)
- CAB39 (calcium binding protein 39)
- PSME1 (proteasome activator subunit 1)
- STX7 (syntaxin 7)
- LSM6 (LSM6 homolog, U6 small nuclear RNA and mRNA degradation associated)
- UBE2L6 (ubiquitin conjugating enzyme E2 L6)
- UBE2N (ubiquitin conjugating enzyme E2 N)
- EHD4 (EH domain containing 4)
- CCDC50 (coiled-coil domain containing 50)
- RGS10 (regulator of G protein signaling 10)
- RAN (RAN, member RAS oncogene family)
- CSK (C-terminal Src kinase)
- LAP3 (leucine aminopeptidase 3)
- RPA1 (replication protein A1)
- ACTBL2 (actin beta like 2)
- SART3 (spliceosome associated factor 3, U4/U6 recycling protein)
- NIBAN2 (niban apoptosis regulator 2)
- NMI (N-myc and STAT interactor)
- PDCD4 (programmed cell death 4)
- MDH1 (malate dehydrogenase 1)
- TKFC (triokinase and FMN cyclase)
- LNPEP (leucyl and cystinyl aminopeptidase)
- CTBP1 (C-terminal binding protein 1)
- FNBP1 (formin binding protein 1)
- ACADM (acyl-CoA dehydrogenase medium chain)
- LYPLAL1 (lysophospholipase like 1)
- PIP4K2A (phosphatidylinositol-5-phosphate 4-kinase type 2 alpha)
- LOC101928572 (uncharacterized LOC101928572)
- OAS3 (2'-5'-oligoadenylate synthetase 3)
- FKBP5 (FKBP prolyl isomerase 5)
- WASF2 (WASP family member 2)
- EIF2AK2 (eukaryotic translation initiation factor 2 alpha kinase 2)
- STAT1 (signal transducer and activator of transcription 1)
- IL4I1 (interleukin 4 induced 1)
- ACTA1 (actin alpha 1, skeletal muscle)
- CMTR1 (cap methyltransferase 1)
- SERPINB6 (serpin family B member 6)
- VMA21 (vacuolar ATPase assembly factor VMA21)
- ARHGAP17 (Rho GTPase activating protein 17)
- ARHGEF7 (Rho guanine nucleotide exchange factor 7)
- CHMP4A (charged multivesicular body protein 4A)
- IFI35 (interferon induced protein 35)
- SUB1 (SUB1 regulator of transcription)
- TRAFD1 (TRAF-type zinc finger domain containing 1)
- ISG15 (ISG15 ubiquitin like modifier)
- FDPS (farnesyl diphosphate synthase)
- STK38L (serine/threonine kinase 38 like)
- ETV6 (ETS variant transcription factor 6)
- FAM117B (family with sequence similarity 117 member B)
- NEK9 (NIMA related kinase 9)
- PTPN6 (protein tyrosine phosphatase non-receptor type 6)
- MCM10 (minichromosome maintenance 10 replication initiation factor)
- MIR6812 (microRNA 6812)
- SFXN3 (sideroflexin 3)
- HLA-DQB1 (major histocompatibility complex, class II, DQ beta 1)
- ANXA6 (annexin A6)
- PSMB9 (proteasome 20S subunit beta 9)
- TNFAIP8 (TNF alpha induced protein 8)
- ACTR2 (actin related protein 2)
- CHDH (choline dehydrogenase)
- PSMB8 (proteasome 20S subunit beta 8)
- CRYZ (crystallin zeta)
- TMSB4X (thymosin beta 4 X-linked)
- MX1 (MX dynamin like GTPase 1)
- HERC2 (HECT and RLD domain containing E3 ubiquitin protein ligase 2)
- TRIM22 (tripartite motif containing 22)
- RAC2 (Rac family small GTPase 2)
- RNF32 (ring finger protein 32)
- RAP1A (RAP1A, member of RAS oncogene family)
- THOP1 (thimet oligopeptidase 1)
- IFI44 (interferon induced protein 44)
- GATM (glycine amidinotransferase)
- NCF4 (neutrophil cytosolic factor 4)
- CNTRL (centriolin)
- TREX1 (three prime repair exonuclease 1)
- ACTR3 (actin related protein 3)
- PRPSAP2 (phosphoribosyl pyrophosphate synthetase associated protein 2)
- IFIT3 (interferon induced protein with tetratricopeptide repeats 3)
- BMP2K (BMP2 inducible kinase)
- BAX (BCL2 associated X, apoptosis regulator)
- IRF9 (interferon regulatory factor 9)
- GRHPR (glyoxylate and hydroxypyruvate reductase)
- MS4A1 (membrane spanning 4-domains A1)
- SFI1 (SFI1 centrin binding protein)
- HVCN1 (hydrogen voltage gated channel 1)
- ARPC3 (actin related protein 2/3 complex subunit 3)
- ARPC2 (actin related protein 2/3 complex subunit 2)
- NFKB1 (nuclear factor kappa B subunit 1)
- SNRPE (small nuclear ribonucleoprotein polypeptide E)
- NIT2 (nitrilase family member 2)
- RAB28 (RAB28, member RAS oncogene family)
- METTL16 (methyltransferase 16, RNA N6-adenosine)
- STAT6 (signal transducer and activator of transcription 6)
- NT5DC1 (5'-nucleotidase domain containing 1)

Lower abundance (99):
AAK1 ACP2 ACTG1P22 ACYP2 AKAP9 ANKRD27 ATP6V0D2 BCL2L1 BCL7C BZW2 CAPN2 CCDC127 CCDC134 CDKN2C CENPP CIP2A CKS1B CTH CUX1 DDX49 DHX29 DNAH6 DNAJB6 ERLIN1 EXD2
FAM184B FKBP9 FKBPL GBA1 GET4 GK ITGAV ITGB1 ITM2B JAK1 KCNN4 KIF14 KIF4A KIFBP KMT2A LARP4 LOC100131795 LONP2 LRPAP1 LRRC59 LYN MED13 MFF MGAT1 MGST2
MOCS1 MPRIP MTFR1 MYH10 NBAS NCAPG2 NDC80 NFX1 NKIRAS2 NPTN NRP2 PIP4K2C PIR PLOD3 PPP2CB PRKAR2B PRRC2B PTRH1 RAB22A RCN2 RNF25 RRBP1 RTN4 SELENOS SLC1A5
SLC30A1 SLC35F6 SLC44A1 SMARCAL1 SNTB2 SNX29 SPECC1L SPNS1 ST14 TFB2M TGFBR2 TMEM201 TMEM63A TMEM87A TMOD2 TPPP TXN2 TXNIP UBAP1 UBE4B UTRN YPEL5 ZNF106 ZNF148
